Phenotype: Retinal degeneration
Organism: Homo sapiens
Source: Human Phenotype Ontology gene annotations
A nonspecific term denoting progressive loss of the retinal pigment epithelium (RPE) and/or neurosensory retinal cells.
Identifier: HP:0000546
Synonyms: Retina degeneration
Parent terms: is a Abnormal retinal morphology
Child terms with annotated genes: Macular degeneration (106); Retinal atrophy (190); Peripheral retinal degeneration (12)

Genes with this phenotype in their diseases (225):
- AARS1: Trichothiodystrophy (ORPHA:33364, occasional); Non-specific early-onset epileptic encephalopathy (ORPHA:442835, very rare)
- ABCA4: Retinitis pigmentosa (ORPHA:791, very frequent)
- ACTL6B: Non-specific early-onset epileptic encephalopathy (ORPHA:442835, very rare)
- AGBL5: Retinitis pigmentosa (ORPHA:791, very frequent)
- AHI1: Retinitis pigmentosa (ORPHA:791, very frequent)
- AHR: Retinitis pigmentosa (ORPHA:791, very frequent)
- ALG6: ALG6-CDG (ORPHA:79320, very rare)
- ALMS1 (ALMS1 centrosome and basal body associated protein): Severe early-childhood-onset retinal dystrophy (ORPHA:364055, frequent)
- AP3B2: Non-specific early-onset epileptic encephalopathy (ORPHA:442835, very rare)
- APOB: familial hypobetalipoproteinemia 1 (OMIM:615558)
- ARHGEF18: Retinitis pigmentosa (ORPHA:791, very frequent)
- ARL2BP: Retinitis pigmentosa (ORPHA:791, very frequent)
- ARL3: Retinitis pigmentosa (ORPHA:791, very frequent)
- ARL6: Retinitis pigmentosa (ORPHA:791, very frequent); Bardet-Biedl syndrome 1 (OMIM:209900, 1/1)
- ARSG: Usher syndrome, type 4 (OMIM:618144, 1/1)
- ATP1A2: Non-specific early-onset epileptic encephalopathy (ORPHA:442835, very rare)
- ATP1A3: Non-specific early-onset epileptic encephalopathy (ORPHA:442835, very rare)
- ATP6V1A: Non-specific early-onset epileptic encephalopathy (ORPHA:442835, very rare)
- BBS1: Retinitis pigmentosa (ORPHA:791, very frequent); Bardet-Biedl syndrome 1 (OMIM:209900, 1/1)
- BBS2: Retinitis pigmentosa (ORPHA:791, very frequent); Bardet-Biedl syndrome 2 (OMIM:615981)
- BBS4: Bardet-Biedl syndrome 4 (OMIM:615982)
- BBS9: Bardet-Biedl syndrome 9 (OMIM:615986, 2/2)
- BEST1: Retinitis pigmentosa (ORPHA:791, very frequent)
- C1QTNF5: late-onset retinal degeneration (OMIM:605670)
- CA4 (carbonic anhydrase 4): Retinitis pigmentosa (ORPHA:791, very frequent)
- CABP4: Severe early-childhood-onset retinal dystrophy (ORPHA:364055, frequent)
- CACNA1A: Non-specific early-onset epileptic encephalopathy (ORPHA:442835, very rare)
- CACNA1B: Non-specific early-onset epileptic encephalopathy (ORPHA:442835, very rare)
- CACNA2D1 (calcium voltage-gated channel auxiliary subunit alpha2delta 1): Non-specific early-onset epileptic encephalopathy (ORPHA:442835, very rare)
- CARS1: Trichothiodystrophy (ORPHA:33364, occasional)
- CC2D2A: Retinitis pigmentosa (ORPHA:791, very frequent)
- CCDC28B: Bardet-Biedl syndrome 1 (OMIM:209900, 1/1)
- CDHR1: Retinitis pigmentosa (ORPHA:791, very frequent)
- CDK19: Non-specific early-onset epileptic encephalopathy (ORPHA:442835, very rare)
- CELF2: Non-specific early-onset epileptic encephalopathy (ORPHA:442835, very rare)
- CEP164: nephronophthisis 15 (OMIM:614845, 6/7)
- CERKL: Retinitis pigmentosa (ORPHA:791, very frequent)
- CFAP20: Retinitis pigmentosa (ORPHA:791, very frequent)
- CFAP410: axial spondylometaphyseal dysplasia (OMIM:602271)
- CFAP418: Retinitis pigmentosa (ORPHA:791, very frequent)
- CLCC1: retinitis pigmentosa 32 (OMIM:609913)
- CLN3: neuronal ceroid lipofuscinosis 3 (OMIM:204200, 1/1); retinitis pigmentosa 101 (OMIM:621548, 7/7)
- CLN5: neuronal ceroid lipofuscinosis 5 (OMIM:256731)
- CLN6: ceroid lipofuscinosis, neuronal, 6A (OMIM:601780)
- CLRN1: Retinitis pigmentosa (ORPHA:791, very frequent)
- CLTC: Non-specific early-onset epileptic encephalopathy (ORPHA:442835, very rare)
- CNGA1: Retinitis pigmentosa (ORPHA:791, very frequent)
- CNGB1: Retinitis pigmentosa (ORPHA:791, very frequent)
- CNKSR2: Non-specific early-onset epileptic encephalopathy (ORPHA:442835, very rare)
- COL4A3: Autosomal recessive Alport syndrome (ORPHA:88919, very rare)
- COL4A4: Autosomal recessive Alport syndrome (ORPHA:88919, very rare)
- COQ8B: Retinitis pigmentosa (ORPHA:791, very frequent)
- CP: aceruloplasminemia (OMIM:604290); Aceruloplasminemia (ORPHA:48818, frequent)
- CRB1: Retinitis pigmentosa (ORPHA:791, very frequent)
- CRX: Retinitis pigmentosa (ORPHA:791, very frequent)
- CTNNB1 (catenin beta 1): exudative vitreoretinopathy 7 (OMIM:617572)
- CWC27: metaphyseal chondrodysplasia-retinitis pigmentosa syndrome (OMIM:250410, 9/10); Brachydactyly-short stature-retinitis pigmentosa syndrome (ORPHA:166035, very frequent)
- CYFIP2: Non-specific early-onset epileptic encephalopathy (ORPHA:442835, very rare)
- CYP4V2: Bietti crystalline corneoretinal dystrophy (OMIM:210370)
- DALRD3: Non-specific early-onset epileptic encephalopathy (ORPHA:442835, very rare)
- DBR1: Trichothiodystrophy (ORPHA:33364, occasional)
- DEPDC5: Non-specific early-onset epileptic encephalopathy (ORPHA:442835, very rare)
- DHDDS: Retinitis pigmentosa (ORPHA:791, very frequent); Non-specific early-onset epileptic encephalopathy (ORPHA:442835, very rare)
- DHX38: Retinitis pigmentosa (ORPHA:791, very frequent)
- DLAT: Pyruvate dehydrogenase E2 deficiency (ORPHA:79244, frequent)
- DNM1: Non-specific early-onset epileptic encephalopathy (ORPHA:442835, very rare)
- EEF1A2: Non-specific early-onset epileptic encephalopathy (ORPHA:442835, very rare)
- ERCC2: Trichothiodystrophy (ORPHA:33364, occasional)
- ERCC3: Trichothiodystrophy (ORPHA:33364, occasional)
- ERCC6: Cockayne syndrome type 3 (ORPHA:90324, very rare)
- ERCC8: Cockayne syndrome type 3 (ORPHA:90324, very rare)
- EYS: Retinitis pigmentosa (ORPHA:791, very frequent)
- FAM161A: Retinitis pigmentosa (ORPHA:791, very frequent)
- FBXO28: Non-specific early-onset epileptic encephalopathy (ORPHA:442835, very rare)
- FDXR: multiple mitochondrial dysfunctions syndrome 9B (OMIM:620887, 1/1)
- FGF12: Non-specific early-onset epileptic encephalopathy (ORPHA:442835, very rare)
- FOXG1: Non-specific early-onset epileptic encephalopathy (ORPHA:442835, very rare)
- FSCN2: Retinitis pigmentosa (ORPHA:791, very frequent)
- FSD1L: Retinitis pigmentosa (ORPHA:791, very frequent)
- FZR1 (fizzy and cell division cycle 20 related 1): Non-specific early-onset epileptic encephalopathy (ORPHA:442835, very rare)
- GABBR2: Non-specific early-onset epileptic encephalopathy (ORPHA:442835, very rare)
- GABRA2 (gamma-aminobutyric acid type A receptor subunit alpha2): Non-specific early-onset epileptic encephalopathy (ORPHA:442835, very rare)
- GABRA5: Non-specific early-onset epileptic encephalopathy (ORPHA:442835, very rare)
- GABRB2: Non-specific early-onset epileptic encephalopathy (ORPHA:442835, very rare)
- GABRG2: Non-specific early-onset epileptic encephalopathy (ORPHA:442835, very rare)
- GNB5: Lodder-Merla syndrome, type 1, with impaired intellectual development and cardiac arrhythmia (OMIM:617173, 2/9); GNB5-related intellectual disability-cardiac arrhythmia syndrome (ORPHA:542306, occasional)
- GNPTAB (N-acetylglucosamine-1-phosphate transferase subunits alpha and beta): mucolipidosis type III, alpha/beta (OMIM:252600)
- GRIN2D: Non-specific early-onset epileptic encephalopathy (ORPHA:442835, very rare)
- GTF2E2: Trichothiodystrophy (ORPHA:33364, occasional)
- GTF2H5: Trichothiodystrophy (ORPHA:33364, occasional)
- GUCA1B: Retinitis pigmentosa (ORPHA:791, very frequent)
- HCN1: Non-specific early-onset epileptic encephalopathy (ORPHA:442835, very rare)
- HGSNAT: Retinitis pigmentosa (ORPHA:791, very frequent)
- HKDC1: Retinitis pigmentosa (ORPHA:791, very frequent)
- HSD17B10: HSD10 mitochondrial disease (OMIM:300438); HSD10 disease, infantile type (ORPHA:391428, occasional)
- IDH3A (isocitrate dehydrogenase (NAD(+)) 3 catalytic subunit alpha): Retinitis pigmentosa (ORPHA:791, very frequent)
- IDH3B: Retinitis pigmentosa (ORPHA:791, very frequent)
- IDUA: Hurler syndrome (OMIM:607014, occasional); Scheie syndrome (OMIM:607016, occasional)
- IFT140: Retinitis pigmentosa (ORPHA:791, very frequent)
- IFT172: Retinitis pigmentosa (ORPHA:791, very frequent); short-rib thoracic dysplasia 10 with or without polydactyly (OMIM:615630)
- IFT43: Retinitis pigmentosa (ORPHA:791, very frequent)
- IFT88: Retinitis pigmentosa (ORPHA:791, very frequent)
- IMPDH1: Retinitis pigmentosa (ORPHA:791, very frequent)
- IMPG1: Retinitis pigmentosa (ORPHA:791, very frequent)
- IMPG2: Retinitis pigmentosa (ORPHA:791, very frequent)
- KCNA2: Non-specific early-onset epileptic encephalopathy (ORPHA:442835, very rare)
- KCNB1: Non-specific early-onset epileptic encephalopathy (ORPHA:442835, very rare)
- KCNC2: Non-specific early-onset epileptic encephalopathy (ORPHA:442835, very rare)
- KCNH5: Non-specific early-onset epileptic encephalopathy (ORPHA:442835, very rare)
- KCNJ13: Severe early-childhood-onset retinal dystrophy (ORPHA:364055, frequent)
- KIAA1549 (KIAA1549): Retinitis pigmentosa (ORPHA:791, very frequent)
- KIZ: Retinitis pigmentosa (ORPHA:791, very frequent)
- KLHL7 (kelch like family member 7): Retinitis pigmentosa (ORPHA:791, very frequent)
- LCA5: Severe early-childhood-onset retinal dystrophy (ORPHA:364055, frequent)
- LMNA (lamin A/C): Atypical Werner syndrome (ORPHA:79474, frequent)
- LRAT: Retinitis pigmentosa (ORPHA:791, very frequent); Severe early-childhood-onset retinal dystrophy (ORPHA:364055, frequent)
- LZTFL1: Bardet-Biedl syndrome 17 (OMIM:615994, 1/1)
- MAB21L1: cerebellar, ocular, craniofacial, and genital syndrome (OMIM:618479)
- MAK: Retinitis pigmentosa (ORPHA:791, very frequent)
- MAN2B1: alpha-mannosidosis (OMIM:248500)
- MCOLN1: mucolipidosis type IV (OMIM:252650)
- MDGA2 (MAM domain containing glycosylphosphatidylinositol anchor 2): Non-specific early-onset epileptic encephalopathy (ORPHA:442835, very rare)
- MERTK: Retinitis pigmentosa (ORPHA:791, very frequent)
- MMACHC (metabolism of cobalamin associated C): Methylmalonic acidemia with homocystinuria, type cblC (ORPHA:79282, frequent)
- MPLKIP: Trichothiodystrophy (ORPHA:33364, occasional)
- MRPL39: combined oxidative phosphorylation deficiency 59 (OMIM:620646, 1/3)
- MTTP: abetalipoproteinemia (OMIM:200100)
- NECAP1: Non-specific early-onset epileptic encephalopathy (ORPHA:442835, very rare)
- NEK2: Retinitis pigmentosa (ORPHA:791, very frequent)
- NEK8: nephronophthisis 9 (OMIM:613824, 1/3)
- NMNAT1: spondyloepiphyseal dysplasia, sensorineural hearing loss, impaired intellectual development, and leber congenital amaurosis (OMIM:619260, 1/1)
- NR2E3: Retinitis pigmentosa (ORPHA:791, very frequent)
- NRL: Retinitis pigmentosa (ORPHA:791, very frequent); enhanced S-cone syndrome 2 (OMIM:621371, 1/1)
- NTRK2: Non-specific early-onset epileptic encephalopathy (ORPHA:442835, very rare)
- NUS1: Non-specific early-onset epileptic encephalopathy (ORPHA:442835, very rare)
- OFD1: Retinitis pigmentosa (ORPHA:791, very frequent)
- OPA1: mitochondrial DNA depletion syndrome 14B (cardioencephalomyopathic type) (OMIM:616896, 1/2)
- OTX2: Severe early-childhood-onset retinal dystrophy (ORPHA:364055, frequent)
- PACS2: Non-specific early-onset epileptic encephalopathy (ORPHA:442835, very rare)
- PANK2: pantothenate kinase-associated neurodegeneration (OMIM:234200)
- PARS2: Non-specific early-onset epileptic encephalopathy (ORPHA:442835, very rare)
- PCARE: Retinitis pigmentosa (ORPHA:791, very frequent)
- PDE6A: Retinitis pigmentosa (ORPHA:791, very frequent)
- PDE6B: Retinitis pigmentosa (ORPHA:791, very frequent)
- PDE6G (phosphodiesterase 6G): Retinitis pigmentosa (ORPHA:791, very frequent)
- PEX7: adult Refsum disease (OMIM:266500)
- PHYH: adult Refsum disease (OMIM:266500)
- PISD: Liberfarb syndrome (OMIM:618889)
- PNPLA6: Oliver-McFarlane syndrome (OMIM:275400, 1/1); Trichomegaly-retina pigmentary degeneration-dwarfism syndrome (ORPHA:3363, very frequent)
- POMGNT1 (protein O-linked mannose N-acetylglucosaminyltransferase 1 (beta 1,2-)): Retinitis pigmentosa (ORPHA:791, very frequent); muscular dystrophy-dystroglycanopathy (congenital with brain and eye anomalies), type A3 (OMIM:253280)
- POMK: muscular dystrophy-dystroglycanopathy (congenital with brain and eye anomalies), type a, 12 (OMIM:615249, 1/1)
- PPP3CA: Non-specific early-onset epileptic encephalopathy (ORPHA:442835, very rare)
- PPT1: neuronal ceroid lipofuscinosis 1 (OMIM:256730)
- PRCD (photoreceptor disc component): Retinitis pigmentosa (ORPHA:791, very frequent)
- PROM1 (prominin 1): Retinitis pigmentosa (ORPHA:791, very frequent)
- PRPF3: Retinitis pigmentosa (ORPHA:791, very frequent)
- PRPF31 (pre-mRNA processing factor 31): Retinitis pigmentosa (ORPHA:791, very frequent)
- PRPF4: Retinitis pigmentosa (ORPHA:791, very frequent); retinitis pigmentosa 70 (OMIM:615922, 5/5)
- PRPF6: Retinitis pigmentosa (ORPHA:791, very frequent)
- PRPF8: retinitis pigmentosa 13 (OMIM:600059); Retinitis pigmentosa (ORPHA:791, very frequent)
- PRPH2: Retinitis pigmentosa (ORPHA:791, very frequent); Severe early-childhood-onset retinal dystrophy (ORPHA:364055, frequent)
- RBP3: Retinitis pigmentosa (ORPHA:791, very frequent)
- RDH12: Retinitis pigmentosa (ORPHA:791, very frequent)
- REEP6: Retinitis pigmentosa (ORPHA:791, very frequent)
- RGR: Retinitis pigmentosa (ORPHA:791, very frequent)
- RHO (rhodopsin): Retinitis pigmentosa (ORPHA:791, very frequent)
- RLBP1: Retinitis pigmentosa (ORPHA:791, very frequent); Bothnia retinal dystrophy (ORPHA:85128, frequent)
- RNF113A: Trichothiodystrophy (ORPHA:33364, occasional)
- RNU4-2 (RNA, U4 small nuclear 2): Retinitis pigmentosa (ORPHA:791, very frequent)
- RNU6-1: Retinitis pigmentosa (ORPHA:791, very frequent)
- RNU6-2: Retinitis pigmentosa (ORPHA:791, very frequent)
- RNU6-8: Retinitis pigmentosa (ORPHA:791, very frequent)
- RNU6-9: Retinitis pigmentosa (ORPHA:791, very frequent)
- ROM1: Retinitis pigmentosa (ORPHA:791, very frequent)
- RP1: Retinitis pigmentosa (ORPHA:791, very frequent)
- RP1L1: Retinitis pigmentosa (ORPHA:791, very frequent)
- RP2: Retinitis pigmentosa (ORPHA:791, very frequent)
- RP9: Retinitis pigmentosa (ORPHA:791, very frequent)
- RPE65: Retinitis pigmentosa (ORPHA:791, very frequent); Severe early-childhood-onset retinal dystrophy (ORPHA:364055, frequent)
- RPGR (retinitis pigmentosa GTPase regulator): Retinitis pigmentosa (ORPHA:791, very frequent)
- RPGRIP1: Leber congenital amaurosis 6 (OMIM:613826, 19/20)
- RS1 (retinoschisin 1): X-linked retinoschisis (OMIM:312700)
- SAG: Retinitis pigmentosa (ORPHA:791, very frequent)
- SAXO6: Retinitis pigmentosa (ORPHA:791, very frequent)
- SCAPER: Retinitis pigmentosa (ORPHA:791, very frequent)
- SCN1A: Non-specific early-onset epileptic encephalopathy (ORPHA:442835, very rare)
- SCN3A: Non-specific early-onset epileptic encephalopathy (ORPHA:442835, very rare)
- SCN8A: Non-specific early-onset epileptic encephalopathy (ORPHA:442835, very rare)
- SDCCAG8: Bardet-Biedl syndrome 16 (OMIM:615993); Senior-Loken syndrome 7 (OMIM:613615)
- SEMA4A: Retinitis pigmentosa (ORPHA:791, very frequent)
- SLC13A5: Non-specific early-onset epileptic encephalopathy (ORPHA:442835, very rare)
- SLC19A2: thiamine-responsive megaloblastic anemia syndrome (OMIM:249270)
- SLC1A2: Non-specific early-onset epileptic encephalopathy (ORPHA:442835, very rare)
- SLC38A3: Non-specific early-onset epileptic encephalopathy (ORPHA:442835, very rare)
- SLC7A14: Retinitis pigmentosa (ORPHA:791, very frequent)
- SNRNP200: Retinitis pigmentosa (ORPHA:791, very frequent)
- SPATA7: Retinitis pigmentosa (ORPHA:791, very frequent); Severe early-childhood-onset retinal dystrophy (ORPHA:364055, frequent)
- SPG11: hereditary spastic paraplegia 11 (OMIM:604360); Autosomal recessive spastic paraplegia type 11 (ORPHA:2822, occasional)
- SUMF1: mucosulfatidosis (OMIM:272200)
- SYNGAP1: Non-specific early-onset epileptic encephalopathy (ORPHA:442835, very rare)
- SYNJ1: Non-specific early-onset epileptic encephalopathy (ORPHA:442835, very rare)
- SZT2: Non-specific early-onset epileptic encephalopathy (ORPHA:442835, very rare)
- TARS1: Trichothiodystrophy (ORPHA:33364, occasional)
- TMEM216: Retinitis pigmentosa (ORPHA:791, very frequent)
- TMEM67: nephronophthisis 11 (OMIM:613550, 1/7); Joubert syndrome 6 (OMIM:610688)
- TNFRSF11B: juvenile Paget disease (OMIM:239000, occasional)
- TOPORS: Retinitis pigmentosa (ORPHA:791, very frequent)
- TPP1: neuronal ceroid lipofuscinosis 2 (OMIM:204500)
- TRAK1: Non-specific early-onset epileptic encephalopathy (ORPHA:442835, very rare)
- TTC8: Retinitis pigmentosa (ORPHA:791, very frequent)
- TUB: Retinitis pigmentosa (ORPHA:791, very frequent)
- TUBB4B: Leber congenital amaurosis with early-onset deafness (OMIM:617879)
- TULP1 (TUB like protein 1): Retinitis pigmentosa (ORPHA:791, very frequent); Leber congenital amaurosis 15 (OMIM:613843)
- UBA5: Non-specific early-onset epileptic encephalopathy (ORPHA:442835, very rare)
- UBAP1L: Zeitz-Han retinal dystrophy (OMIM:621558, 2/2)
- UFSP2: Non-specific early-onset epileptic encephalopathy (ORPHA:442835, very rare)
- USH2A: Retinitis pigmentosa (ORPHA:791, very frequent)
- USP45: Leber congenital amaurosis 19 (OMIM:618513)
- WRN: Werner syndrome (OMIM:277700, 10/12)
- WWOX: developmental and epileptic encephalopathy, 28 (OMIM:616211, 1/6); autosomal recessive spinocerebellar ataxia 12 (OMIM:614322, occasional)
- YWHAG: Non-specific early-onset epileptic encephalopathy (ORPHA:442835, very rare)
- ZFYVE26: hereditary spastic paraplegia 15 (OMIM:270700, 3/7)
- ZNF408: Retinitis pigmentosa (ORPHA:791, very frequent)
- ZNF423: nephronophthisis 14 (OMIM:614844, occasional)
- ZNF513: Retinitis pigmentosa (ORPHA:791, very frequent)

Further genes annotated to more specific terms (99):
- ABCC6 (ATP binding cassette subfamily C member 6)
- ADAM9 (ADAM metallopeptidase domain 9)
- AIPL1 (AIP like 1 HSP90 co-chaperone)
- ALDH3A2 (aldehyde dehydrogenase 3 family member A2)
- ANO10 (anoctamin 10)
- APOE (apolipoprotein E)
- ASAH1 (N-acylsphingosine amidohydrolase 1)
- ASXL1 (ASXL transcriptional regulator 1)
- ATF6 (activating transcription factor 6)
- ATXN7 (ataxin 7)
- BBS5 (Bardet-Biedl syndrome 5)
- C9 (complement C9)
- CA2 (carbonic anhydrase 2)
- CACNA1F (calcium voltage-gated channel subunit alpha1 F)
- CACNA2D4 (calcium voltage-gated channel auxiliary subunit alpha2delta 4)
- CDH3 (cadherin 3)
- CEP78 (centrosomal protein 78)
- CFH (complement factor H)
- CFHR1 (complement factor H related 1)
- CFHR3 (complement factor H related 3)
- CFI (complement factor I)
- CNGA3 (cyclic nucleotide gated channel subunit alpha 3)
- CNGB3 (cyclic nucleotide gated channel subunit beta 3)
- CNNM4 (cyclin and CBS domain divalent metal cation transport mediator 4)
- COL18A1 (collagen type XVIII alpha 1 chain)
- COL2A1 (collagen type II alpha 1 chain)
- COL9A1 (collagen type IX alpha 1 chain)
- COL9A2 (collagen type IX alpha 2 chain)
- COL9A3 (collagen type IX alpha 3 chain)
- CST3 (cystatin C)
- CTSD (cathepsin D)
- DRAM2 (DNA damage regulated autophagy modulator 2)
- EFEMP1 (EGF-like fibulin extracellular matrix protein 1)
- ELOVL4 (ELOVL fatty acid elongase 4)
- EPG5 (ectopic P-granules 5 autophagy tethering factor)
- FBLN1 (fibulin 1)
- FBLN5 (fibulin 5)
- FBN2 (fibrillin 2)
- FKRP (fukutin related protein)
- FKTN (fukutin)
- GBA1 (glucosylceramidase beta 1)
- GNAT2 (G protein subunit alpha transducin 2)
- GRK1 (G protein-coupled receptor kinase 1)
- GUCA1A (guanylate cyclase activator 1A)
- GUCY2D
- HK1 (hexokinase 1)
- HLA-A (major histocompatibility complex, class I, A)
- HMCN1 (hemicentin 1)
- HYAL2 (hyaluronidase 2)
- IDH3G (isocitrate dehydrogenase (NAD(+)) 3 non-catalytic subunit gamma)
- IFT54 (intraflagellar transport 54)
- INPP5E (inositol polyphosphate-5-phosphatase E)
- KCNV2 (potassium voltage-gated channel modifier subfamily V member 2)
- LAMA1 (laminin subunit alpha 1)
- LARGE1 (LARGE xylosyl- and glucuronyltransferase 1)
- LIG3 (DNA ligase 3)
- LOXL3 (lysyl oxidase like 3)
- MAPKAPK3 (MAPK activated protein kinase 3)
- MFRP (membrane frizzled-related protein)
- MFSD8 (major facilitator superfamily domain containing 8)
- MIR204 (microRNA 204)
- NHEJ1 (non-homologous end joining factor 1)
- OPN1LW (opsin 1, long wave sensitive)
- OPN1MW (opsin 1, medium wave sensitive)
- P3H2 (prolyl 3-hydroxylase 2)
- PAK2 (p21 (RAC1) activated kinase 2)
- PAX2 (paired box 2)
- PCYT1A (phosphate cytidylyltransferase 1A, choline)
- PDE6C (phosphodiesterase 6C)
- PDE6H (phosphodiesterase 6H)
- PITPNM3 (PITPNM family member 3)
- PLK4 (polo like kinase 4)
- POC1B (POC1 centriolar protein B)
- POMT1 (protein O-mannosyltransferase 1)
- POMT2 (protein O-mannosyltransferase 2)
- POU3F4 (POU class 3 homeobox 4)
- RAB28 (RAB28, member RAS oncogene family)
- RAX2 (retina and anterior neural fold homeobox 2)
- RBP4 (retinol binding protein 4)
- RDH11 (retinol dehydrogenase 11)
- RDH5 (retinol dehydrogenase 5)
- RDH8 (retinol dehydrogenase 8)
- RIMS1 (regulating synaptic membrane exocytosis 1)
- SAMD7 (sterile alpha motif domain containing 7)
- SH3BP2 (SH3 domain binding protein 2)
- SIX6 (SIX homeobox 6)
- SLC6A6 (solute carrier family 6 member 6)
- STUB1 (STIP1 homology and U-box containing protein 1)
- TIMP3 (TIMP metallopeptidase inhibitor 3)
- TLCD3B (TLC domain containing 3B)
- TRNT1 (tRNA nucleotidyl transferase 1)
- TTLL5 (tubulin tyrosine ligase like 5)
- UNC119 (unc-119 lipid binding chaperone)
- VCAN (versican)
- VWA8 (von Willebrand factor A domain containing 8)
- WDR19 (WD repeat domain 19)
- XYLT1 (xylosyltransferase 1)
- XYLT2 (xylosyltransferase 2)
- YARS1 (tyrosyl-tRNA synthetase 1)
